Tamoxifen
Homo sapiens, Enrichr library MAGMA Drugs and Diseases

Set type: genes mapped to variants associated with a trait
Resource: https://github.com/nybell/drugsets/tree/main/DATA/GENESETS

Genes (69):
TYMS, CYP2C9, CYP1A2, ERBB2, TFF3, NTRK1, KLK3, VDR, BRCA1, ESR2, EDN1, GMNN, LRMDA, F5, ATXN2, PGR, FMO1, PIP, DHFR, MUC16, NF1, EHMT2, CBX1, ABCB1, COL18A1,
EBP, HSPB2, CCNA2, ZNF423, PLD1, CYP3A4, CYP2B6, PRKCZ, E2F7, GGT1, PRKCE, PRKCG, RRAS2, ABCC2, GAPDH, BGLAP, NCOA1, CETP, HEXB, F2, MYOD1, IDH1, TP53, ESR1, CYP2D6,
AURKA, PIK3CA, KDM4A, TGM2, NCOA3, CYP19A1, NR1I2, BAZ2B, NRG1, PRKCI, PRKCQ, PRKCD, PLD2, CCND1, PRKCA, TGFB1, FMO3, PRKCB, GPER1
